MP_ABNORMAL_LY6C_POSITIVE_NK_T_CELL_NUMBER
Mus musculus, MSigDB 2026.2.Mm, Mammalian Phenotype Ontology

anomaly in the number of NK T cells expressing the memory marker Ly6C

Exact source: MP:0013677

Members (8):
- Ube3c (ubiquitin protein ligase E3C)
- Nub1 (negative regulator of ubiquitin-like proteins 1)
- Pepd (peptidase D)
- Gmds (GDP-mannose 4, 6-dehydratase)
- Arhgef1 (Rho guanine nucleotide exchange factor 1)
- Rhobtb1 (Rho-related BTB domain containing 1)
- Sik3 (SIK family kinase 3)
- Arb2a (ARB2 cotranscriptional regulator A)
